Organism: Homo sapiens
Source: Comparative Toxicogenomics Database

Marker or mechanism genes (53):
- ABCA1 (ATP binding cassette subfamily A member 1): PMID 22022523
- ABCG5 (ATP binding cassette subfamily G member 5): PMID 11138003
- AGER (advanced glycosylation end-product specific receptor): PMID 19939336, 20372816
- AGT (angiotensinogen): PMID 21925196, 22539767
- AHR (aryl hydrocarbon receptor): PMID 22228805
- ALOX5 (arachidonate 5-lipoxygenase): PMID 16698924
- ALOX5AP (arachidonate 5-lipoxygenase activating protein): PMID 16698924
- APOA1 (apolipoprotein A1): PMID 33861588
- APOE (apolipoprotein E): PMID 11095717, 11231916, 11947894, 12871831, 14594625
- BCL3 (BCL3 transcription coactivator): PMID 25374339
- CCL2 (C-C motif chemokine ligand 2): PMID 12677255, 12928151, 20720404
- CCL3 (C-C motif chemokine ligand 3): PMID 24370436
- CCL4 (C-C motif chemokine ligand 4): PMID 24370436
- CELA2A (chymotrypsin like elastase 2A): PMID 31358993
- CRP (C-reactive protein): PMID 16931792
- CYBA (cytochrome b-245 alpha chain): PMID 20720404
- CYP27A1 (cytochrome P450 family 27 subfamily A member 1): PMID 11166758, 19801147
- ESR1 (estrogen receptor 1): PMID 11894143
- FASLG (Fas ligand): PMID 15063428
- GSTM1 (glutathione S-transferase mu 1): PMID 19822795
- HDAC9 (histone deacetylase 9): PMID 36322813
- HP (haptoglobin): PMID 16597321
- HRH1 (histamine receptor H1): PMID 25020133
- HSPA1B (heat shock protein family A (Hsp70) member 1B): PMID 16513158
- ICAM1 (intercellular adhesion molecule 1): PMID 12677255
- IFNG (interferon gamma): PMID 9169506
- IGF2 (insulin like growth factor 2): PMID 11726660
- IL6 (interleukin 6): PMID 19330073
- LDLR (low density lipoprotein receptor): PMID 11947894, 18450471, 22153697, 25619500, 28899902
- LPA (lipoprotein(a)): PMID 1465128, 17845920, 9770530
- LTA4H (leukotriene A4 hydrolase): PMID 16698924
- MMP1 (matrix metallopeptidase 1): PMID 21742783
- MPO (myeloperoxidase): PMID 33861588
- NECTIN2 (nectin cell adhesion molecule 2): PMID 28062492
- NOS2 (nitric oxide synthase 2): PMID 20720404
- NOS3 (nitric oxide synthase 3): PMID 12677255, 20720404
- PARP1 (poly(ADP-ribose) polymerase 1): PMID 18093987, 19124646
- PLA2G2A (phospholipase A2 group IIA): PMID 19237014
- PON1 (paraoxonase 1): PMID 16216721, 16229851, 16331452, 19371607, 21629682
- PTGS2 (prostaglandin-endoperoxide synthase 2): PMID 20720404
- SERPINE1 (serpin family E member 1): PMID 12677255
- SIRT1 (sirtuin 1): PMID 20068143
- SOCS3 (suppressor of cytokine signaling 3): PMID 19330073
- SOD1 (superoxide dismutase 1): PMID 20720404
- SOD2 (superoxide dismutase 2): PMID 12677255, 20720404
- STAT3 (signal transducer and activator of transcription 3): PMID 19330073
- TLR4 (toll like receptor 4): PMID 12124407
- TNF (tumor necrosis factor): PMID 20720404
- TRIM28 (tripartite motif containing 28): PMID 31351049
- TRPV1 (transient receptor potential cation channel subfamily V member 1): PMID 21908651
- TTPA (alpha tocopherol transfer protein): PMID 11095717
- VCAM1 (vascular cell adhesion molecule 1): PMID 12677255
- VEGFA (vascular endothelial growth factor A): PMID 15937083

Therapeutic target genes (13):
- APOA4 (apolipoprotein A4): PMID 15822908
- SOD2 (superoxide dismutase 2): PMID 12677255, 20720404
- CETP (cholesteryl ester transfer protein): PMID 28096968
- PON1 (paraoxonase 1): PMID 16216721, 16229851, 16331452, 19371607, 21629682
- NOS3 (nitric oxide synthase 3): PMID 12677255, 20720404
- PLAT (plasminogen activator, tissue type): PMID 12677255
- ALOX15 (arachidonate 15-lipoxygenase): PMID 16303615
- NPC1 (NPC intracellular cholesterol transporter 1): PMID 18483620
- CNR2 (cannabinoid receptor 2): PMID 15815632
- NR1H4 (nuclear receptor subfamily 1 group H member 4): PMID 30996006
- ADIPOQ (adiponectin, C1Q and collagen domain containing): PMID 18931039
- PPARG (peroxisome proliferator activated receptor gamma): PMID 18269830
- LDLR (low density lipoprotein receptor): PMID 11947894, 18450471, 22153697, 25619500, 28899902

Disease: Atherosclerosis
Identifier: MESH:D050197
